Transcription factor: GABPA (GA binding protein transcription factor subunit alpha)
Organism: Homo sapiens
Source: UniBind robust binding sites (part 2 of 8)
Method: ChIP-seq peaks with a well-placed motif match, within 1000 bases of a transcription start site; from most of the collection's experiments

Genes with a site, most supported first, continued:
LIG1, ZSWIM9, CARD8, CARD8-AS1, GRWD1, CYTH2, LOC105372430, LMTK3, SPHK2, RPL18, NUCB1, GYS1, RUVBL2, PIH1D1, RPL13A, RPS11, NOSIP, PRRG2, AP2A1, PNKP, AKT1S1, VRK3, ZNF473, NR1H2, JOSD2,
CTU1, ENSG00000268889, ZNF175, ENSG00000289967, ZNF613, ZNF841, ZNF616, PPP2R1A, ZNF836, ENSG00000267827, AC010320.1, ZNF766, ZNF480, AC010320.3, ZNF528, ZNF528-AS1, ZNF611, ZNF160, ZNF331, MYADM, AC010327.8, AC010327.5, AC010327.7, PPP6R1, HSPBP1,
RPL28, NAT14, ZNF579, ZNF865, ZNF581, ZNF580, U2AF2, AC008735.2, EPN1, ZNF787, ZSCAN5A, ZSCAN5A-AS1, ZNF582, ZNF582-DT, ZNF470, ZNF470-DT, ZIM2-AS1, ZNF264, ZNF805, ZNF460, ZNF460-AS1, ZNF543, ZNF304, AC005261.2, ZNF547,
TRAPPC2B, ENSG00000268133, ZNF548, ENSG00000269533, ZNF17, ZNF772, ENSG00000268163, ENSG00000268266, ZNF419, ENSG00000268107, ZNF773, ZNF549, ZNF550, ZNF416, ZNF530, ZNF134, ZNF211, ZNF551, ENSG00000269026, ZNF776, ZNF552, ENSG00000268750, ZNF587B, ZNF417, ENSG00000269476,
ZNF256, ZNF606, ZNF606-AS1, LOC124904784, ZNF274, ZNF544, ENSG00000283515, ERVK3-1, ZSCAN22, LOC105372480, ZNF497, ENSG00000252211, ENSG00000268230, ENSG00000269054, ZNF837, RPS5, MIR4754, ZNF584, ENSG00000232098, ZNF324B, ZNF324, SLC27A5, ZBTB45, CHMP2A, ENSG00000267858,
MZF1, RPL23AP79, TRAPPC12, RNASEH1, RNASEH1-DT, ENSG00000286905, RPS7, LOC124907726, ITGB1BP1, CPSF3, ADAM17, ENSG00000271855, TAF1B, RRM2, NOL10, RN7SL832P, PDIA6, ROCK2, DDX1, SMC6, GEN1, WDR35, WDR35-DT, LDAH, WDCP,
SF3B6, FAM228B, CENPO, PTRHD1, ASXL2, AGBL5, OST4, MPV17, GTF3C2, GTF3C2-AS2, ZNF513, PPM1G, ZNF512, ENSG00000259080, CCDC121, GPN1, MRPL33, BABAM2, RBKS, WDR43, SLC30A6, SLC30A6-DT, YIPF4, BIRC6, HEATR5B,
GPATCH11, SULT6B1, CEBPZOS, NDUFAF7, CEBPZ, RMDN2, HNRNPLL, SRSF7, GEMIN6, DHX57, MORN2, AC010883.3, THADA, C1GALT1C1L, PREPL, CAMKMT, SRBD1, PRKCE, CRIPT, PIGF, TTC7A, MCFD2, FBXO11, LOC100506235, ERLEC1,
ENSG00000115239, PSME4, ACYP2, ENSG00000289065, RTN4, RPS27A, CLHC1, MTIF2, CFAP36, PPP4R3B, PPP4R3B-DT, PNPT1, FANCL, AC007250.1, PUS10, PEX13, USP34, USP34-DT, LOC107985767, ENSG00000289855, MDH1, WDPCP, UGP2, ENSG00000289943, PELI1,
AFTPH, ENSG00000260101, ACTR2, ENSG00000273763, SPRED2, LOC105369167, MEIS1, ETAA1, LINC01829, PPP3R1, AC017083.1, ANTXR1, AAK1, SNRNP27, MXD1, PCBP1-AS1, PCBP1, C2orf42, SNRPG, NAGK, AC007881.3, MCEE, MPHOSPH10, CCT7, TPRKB,
STAMBP, DGUOK, ENSG00000257800, RTKN, INO80B, INO80B-WBP1, MOGS, AC005041.5, MRPL53, TTC31, CCDC142, PCGF1, AUP1, HTRA2, GCFC2, AC005034.6, TGOLN2, ENSG00000290110, USP39, C2orf68, IMMT, AC009309.1, KRCC1, EIF2AK3, EIF2AK3-DT,
RPIA, ZNF514, ZNF2, ENSG00000289685, TMEM127, CIAO1, SNRNP200, COX5B, ACTR1B, UNC50, COA5, TSGA10, LIPT1, ENSG00000273155, RPL31, AC016738.1, TBC1D8, TBC1D8-AS1, IL1R1-AS1, TSLIG2, ENSG00000272994, GCC2, AC017002.6, TMEM87B, POLR1B,
CHCHD5, ACTR3, AC110769.2, DDX18, DBI, C2orf76, RALB, RNU4ATAC, ENSG00000265451, CLASP1, NIFK-AS1, NIFK, ERCC3, AC068282.1, SFT2D3, POLR2D, SAP130, UGGT1, ENSG00000289982, LINC02572, ENSG00000286957, VMA22, IMP4, FAM168B, PLEKHB2,
R3HDM1, ZRANB3, DARS1, DARS1-AS1, SPOPL, ENSG00000228043, ACVR2A, ORC4, MBD5, KIF5C, MMADHC, MMADHC-DT, STAM2, AC079790.2, ACVR1, UPP2, TANK, ENSG00000224467, PSMD14-DT, PSMD14, SCN2A, B3GALT1, AC073050.1, FASTKD1, PPIG,
PHOSPHO2, CFAP210, ENSG00000213160, HAT1, SP3, ENSG00000289296, CIRSR, SCRN3, GPR155, ENSG00000226853, MTX2, HNRNPA3, AC079305.3, MIR4444-1, NFE2L2, AC079305.1, IFT70A, RBM45, PLEKHA3, ENSG00000237298, CWC22, UBE2E3, ENSG00000236153, DNAJC10, NUP35,
WDR75, ENSG00000288866, OSGEPL1, OSGEPL1-AS1, HIBCH, NEMP2, NEMP2-DT, GLS, AC005540.1, STAT1, DNAH7, GTF3C3, SF3B1, COQ10B, HSPD1, MOB4, MARS2, TYW5, MAIP1, SGO2, BZW1, BZW1-AS1, NIF3L1, PPIL3, ORC2,
ENSG00000183308, CFLAR, FZD7, AC069148.1, SUMO1, NOP58, CARF, WDR12, NBEAL1, CYP20A1, ENSG00000289294, ENSG00000227946, NDUFS1, EEF1B2, METTL21A, PLEKHM3, PIKFYVE, RPE, LANCL1, CPS1, ATIC, XRCC5, RPL37A, RPL37A-DT, ARPC2,
AAMP, PNKD, RNF25, STK36, LOC124906119, CNPPD1, ENSG00000290093, STK16, GLB1L, CHPF, TMEM198, STK11IP, CUL3, RHBDD1, ENSG00000290086, MFF, MFF-DT, TRIP12, FBXO36, SP110, SP140L, CAB39, ITM2C, ARMC9, NUCLEOLIN,
COPS7B, DIS3L2, EIF4E2, TIGD1, MIR5001, ATG16L1, HJURP, COPS8, COPS8-DT, SCLY, PER2, ENSG00000283635, ASB1, AC016999.1, COPS9, GPC1, ANKMY1, DUSP28, CAPN10, CAPN10-DT, MTERF4, ENSG00000289253, PPP1R7, PASK, THAP4,
ATG4B, ING5, ZCCHC3, RBCK1, CSNK2A1, FAM110A, PSMF1, AL110114.1, FKBP1A, ENSG00000274322, MIR6869, SNRPB, ZNF343, ENSG00000256566, IDH3B, ENSG00000228293, PCED1A, VPS16, ITPA, ENSG00000289494, TMEM230, SHLD1, TRMT6, MCM8, ENSG00000286235,
ANKEF1, SLX4IP, TASP1, SNRPB2, AL034428.1, ZNF133, SEC23B, SMIM26, ENSG00000284776, DTD1, LINC00652, LCDR, NAA20, CFAP61, CRNKL1, XRN2, AL117332.1, ENSG00000230400, LOC124904963, NXT1, ENSG00000234832, CST3, APMAP, AL035661.2, FRG1CP,
ENSG00000291100, BCL2L1, TPX2, ENSG00000289492, TM9SF4, KIF3B, ENSG00000287850, CDK5RAP1, ENSG00000288878, CHMP4B, ZNF341-AS1, RALY, RALY-AS1, DYNLRB1, EDEM2, ENSG00000235214, EIF6, UQCC1, ERGIC3, AL035420.1, NORAD, AAR2, TGIF2, DLGAP4-AS1, RAB5IF,
MANBAL, CTNNBL1, TTI1, RPRD1B, SNHG17, SNHG11, RALGAPB, TTPAL, SERINC3, YWHAB, AL008725.1, PABPC1L, STK4, STK4-DT, ENSG00000283142, LOC101929863, ENSG00000233352, SYS1, SYS1-DBNDD2, PIGT, DNTTIP1, WFDC3, ACOT8, ZSWIM3, ZNF335,
SLC35H1, LOC124904917, DDX27, SLC9A8, SPATA2, UBE2V1, PTPN1, ADNP, ADNP-AS1, DPM1, MOCS3, ZFP64, RTF2, RAE1, STX16, STX16-NPEPL1, NELFCD, ENSG00000285091, ATP5F1E, ENSG00000289837, MTG2, ENSG00000289537, ADRM1, AL357033.3, LINC00659,
DIDO1, GID8, LINC01056, NKAIN4, ARFGAP1, PTK6, STMN3, RTEL1-TNFRSF6B, RTEL1, ARFRP1, ZGPAT, ENSG00000273154, TPD52L2, ENSG00000268858, ENSG00000290226, PRPF6, CXADR, MRPL39, ATP5PF, GABPA, LTN1, RWDD2B, USP16, AF129075.2, CCT8,
URB1, ENSG00000256073, CFAP298, CFAP298-TCP10L, SYNJ1, PAXBP1-AS1, ENSG00000223799, IL10RB, GART, SON, RCAN1, ENSG00000288711, LINC01426, SETD4, ENSG00000236677, MORC3, AP000692.2, HLCS, HLCS-AS1, AP001432.1, VPS26C, AP001412.1, DYRK1A, AP001437.1, AP001437.2,
HMGN1, PRDM15, RSPH1, RSPH1-DT, WDR4, PKNOX1, PDXK, TRAPPC10, CFAP410, AP001062.2, UBE2G2, ENSG00000236519, PTTG1IP, ENSG00000289009, SLX9, LINC01547, POFUT2, ENSG00000223768, MCM3AP, YBEY, IL17RA, BCL2L13, ATP6V1E1, PEX26, AC016027.1,
ENSG00000288683, HIRA, MRPL40, UFD1, CDC45, TXNRD2, COMT, DGCR8, RANBP1, TRMT2A, ZDHHC8, MED15, THAP7, THAP7-AS1, UBE2L3, YDJC, PPIL2, MAPK1, PPM1F, ENSG00000224086, TOP3B, ZNF70, SNRPD3, GUCD1, GGT1,
TFIP11, TFIP11-DT, Z99774.1, ENSG00000275942, MIATNB, ENSG00000276991, CHEK2, HSCB, CCDC117, AP1B1, ENSG00000290778, THOC5, ASCC2, SF3A1, CCDC157, MORC2, TUG1, RNF185, MIR3928, LIMK2, PATZ1, ENSG00000213888, EIF4ENIF1, AL096701.4, SFI1,
PISD, PRR14L, DEPDC5, FBXO7, MCM5, MYH9, EIF3D, GGA1, ENSG00000100101, NOL12, TRIOBP, ANKRD54, MIR658, EIF3L, POLR2F, C22orf23, PICK1, TOMM22, ENSG00000228274, RPL3, SNORD43, MIEF1, ATF4, RPS19BP1, TNRC6B,
ENSG00000261202, ADSL, ENSG00000284431, MRTFA, SLC25A17, ST13, XPNPEP3, EP300, MIR1281, RANGAP1, ACO2, PHF5A, PMM1, DESI1, XRCC6, SNU13, C22orf46P, CCDC134, TCF20, ENSG00000182057, POLDIP3, Z93241.1, RNU12, PACSIN2, TTLL1,
MCAT, TTLL12, EFCAB6, EFCAB6-DT, SAMM50, NUP50, NUP50-DT, ATXN10, CDPF1, ENSG00000289858, GTSE1, GTSE1-DT, TRMU, TBC1D22A, TRCR1, ENSG00000280312, ALG12, CRELD2, SELENOO, TRABD-AS1, TUBGCP6, ENSG00000288871, DENND6B, SYCE3, CHKB,
CHKB-DT, TRNT1, RAD18, THUMPD3, AC026191.1, THUMPD3-AS1, SETD5, MTMR14, CPNE9, OGG1, TADA3, ARPC4, ARPC4-TTLL3, JAGN1, EMC3, ENSG00000291224, FANCD2, ENSG00000291078, SEC13, ATG7, RPL32, CHCHD4, TMEM43, XPC, LSM3,
CCDC174, NR2C2, FGD5-AS1, RBSN, ENSG00000289750, EAF1, METTL6, DPH3, OXNAD1, TBC1D5, LOC105376975, EFHB, RAB5A, SGO1, ENSG00000231304, RPL15, NKIRAS1, CMC1, AZI2, ZCWPW2, ENSG00000283563, CMTM6, CNOT10, GLB1, TMPPE,
UBP1, PDCD6IP, PDCD6IP-DT, MLH1, EPM2AIP1, LRRFIP2, ENSG00000290046, PLCD1, ACAA1, OXSR1, WDR48, SCN11A, LOC105377035, SLC25A38, AC104850.2, RPSA, ZNF619, ZNF620, ZNF621, ULK4, ENSG00000186448, ENSG00000233509, LZTFL1, AC099782.2, SETD2,
ENSG00000227398, KIF9, KLHL18, PTPN23, PTPN23-DT, ELP6, SMARCC1, DHX30, NME6, ENSG00000289043, CCDC51, TMA7, ENSG00000228350, IP6K2, SLC25A20, ARIH2, ARIH2OS, DALRD3, QRICH1, QARS1, USP19, CCDC71, USP4, NICN1, ENSG00000283189,
APEH, RNF123, MST1, IP6K1, TRAIP, RBM6, MIR5787, GNAI2, TUSC2, HEMK1, MANF, ENSG00000288988, DCAF1, PARP3, RRP9, ABHD14B, ACY1, RPL29, GLYCTK, UQCC5, GLT8D1, SPCS1, DCP1A, ACTR8, SELENOK,
ENSG00000289063, ENSG00000174840, AC092418.2, ARF4, ENSG00000272146, RPP14, HTD2, ATXN7, SCAANT1, PSMD6, SLC25A26, EOGT, ENSG00000244513, TMF1, SAMMSON, SHQ1, CGGBP1, LOC128031834, ZNF654, C3orf38, PROS1, NSUN3, DHFR2, ARL6, DCBLD2,
AC091212.1, TOMM70, LNP1, TFG, SENP7, TRMT10C, PCNP, ZBTB11, ZBTB11-AS1, RPL24, ENSG00000244119, CEP97, CBLB, ENSG00000288848, CIP2A, DZIP3, SLC35A5, ATG3, GTPBP8, AC074044.1, RMP64, NEPRO-AS1, SPICE1, ENSG00000285943, USF3,
ATP6V1A, NAA50, AC108693.2, TMEM39A, POGLUT1, TIMMDC1, ENSG00000272662, COX17, GSK3B-DT, LRRC58, BTNL12P, POLQ, GOLGB1, ENSG00000288868, WDR5B, WDR5B-DT, ENSG00000242531, HSPBAP1, CCDC14, UMPS, ENSG00000288713, ZNF148, ENSG00000289324, OSBPL11, ALG1L1P,
ABTB1, RUVBL1, EEFSEC, RPN1, RAB7A, ISY1, ISY1-RAB43, ENSG00000288996, COPG1, RPL32P3, PIK3R4, ATP2C1, ASTE1, NEK11, MRPL3, LOC105374114, UBA5, ACAD11, TOPBP1, ENSG00000291042, ANAPC13, CEP63, ENSG00000288700, NCK1, NCK1-DT,
DBR1, MRPS22, COPB2, COPB2-DT, ZBTB38, ATR, U2SURP, U2SURP-AS1, PLSCR1, COMMD2, RNF13, SERP1, EIF2A, MBNL1, MBNL1-AS1, DHX36, SLC33A1, ENSG00000284952, LOC105374174, SSR3, TIPARP, LINC00886, LEKR1, CCNL1, RNA5SP146,
AC092944.1, GFM1, KPNA4, KRT8P12, ZBBX, GOLIM4, AC069243.1, TERC, Telomerase-vert, MYNN, RPL22L1, EIF5A2, AC061708.1, NCEH1, AC108667.2, ZMAT3, PIK3CA, PIK3CA-DT, MFN1, NDUFB5, MRPL47, ENSG00000288698, TTC14, TTC14-DT, CCDC39-AS1,
CCDC39, PARL, RPSAP31, ENSG00000283765, ENSG00000272721, EIF2B5, DVL3, ALG3, EEF1AKMT4, EEF1AKMT4-ECE2, EIF4G1, POLR2H, MAGEF1, LOC107986163, VPS8, SENP2, IGF2BP2, TRA2B, DNAJB11, TBCCD1, EIF4A2, AC112907.3, RFC4, CCDC50, OPA1,
EEF1A1P23, ENSG00000231770, TMEM44, ENSG00000229334, LSG1, ENSG00000260261, TFRC, PCYT1A, RNF168, FBXO45, WDR53, ENSG00000232065, SENP5, ENSG00000289446, NCBP2, NCBP2AS2, RUBCN, DRC9, RPL35A, ZNF721, PIGG, ATP5ME, MYL5, TMEM175, GAK,
MAEA, UVSSA, SLBP, TACC3, TMEM129, LETM1, RNF4, TNIP2, SH3BP2, SLC75A1, ENSG00000249673, RGS12, TMEM128, ENSG00000289032, LYAR, ZBTB49, BLOC1S4, ACOX3, TRMT44, WDR1, ENSG00000289865, BOD1L1, MIR5091, ZBED11, ENSG00000288606,
NCAPG, DCAF16, DHX15, ANAPC4, SMIM20, RFC1, UGDH, UGDH-AS1, SMIM14, SMIM14-DT, TMEM33, ENSG00000249771, SLC30A9, GUF1, GNPDA2, NFXL1, SLAIN2, FRYL, OCIAD1, SCFD2, CLOCK, EXOC1, CEP135, SRP72, ENSG00000289393,
REST, CENPC, UBA6, UBA6-DT, UTP3, RUFY3, AC009570.1, GRSF1, MOB1B, MOB1B-AS1, ANKRD17, ANKRD17-DT, MTHFD2L, AC093677.2, RCHY1, THAP6, G3BP2, USO1, SDAD1, NUP54, ENSG00000286074, CCNI, ENSG00000289496, CCNG2, BMP2K,
BMP2K-DT, HNRNPD, ENSG00000272677, HNRNPDL, ENOPH1, SEC31A, THAP9, THAP9-AS1, LIN54, COPS4, HELQ, MRPS18C, HSD17B11, PKD2, AC131944.1, PYURF, PIGY, PIGY-DT, HERC3, SMARCAD1, SMARCAD1-DT, STPG2, MTTP, TRMT10A, LAMTOR3,
DNAJB14, NFKB1, AF213884.3, UBE2D3, ENSG00000246560, SLC9B1, GSTCD, INTS12, TBCK, AIMP1, PAPSS1, RPL34, RPL34-DT, OSTC, GAR1, GAR1-DT, ELOVL6, AP1AR, ENSG00000260526, ZGRF1, LARP7, METTL14-DT, ARLN, MAD2L1, ENSG00000250938,
BBS12, ENSG00000224786, NUDT6, AFG2A, PLK4, JADE1, SCLT1, C4orf33, ELMOD2, USP38, USP38-DT, OTUD4, ENSG00000151611, TMEM184C, ENSG00000251298, PRMT9, RPS3A, GATB, FBXW7, MIR4453HG, MIR4453, ARFIP1, TIGD4, PLRG1, ETFDH,
C4orf46, PPID, RAPGEF2, TMA16, TMEM192, HPF1, AADAT, FBXO8, CEP44, SPATA4, SPCS3, SPCS3-AS1, ENSG00000289149, CDKN2AIP, TRAPPC11, RWDD4, IRF2, IRF2-DT, AC099343.4, ENSG00000271538, LRP2BP, ANKRD37, CYP4V2, FLJ38576, ENSG00000248925,
PDCD6, PDCD6-AHRR, EXOC3, ENSG00000221990, BRD9, TRIP13, ENSG00000188002, SDHAP3, MED10, ENSG00000287031, NSUN2, SRD5A1, CCT5, ATPSCKMT, MARCHF6, MARCHF6-DT, DAP, DAP-DT, OTULIN, OTULIN-DT, ZNF622, ENSG00000289112, C5orf22, DROSHA, GOLPH3,
ENSG00000272086, SUB1, TARS1, ENSG00000249572, TTC23L, TTC23L-AS1, RAD1, BRIX1, SKP2, LMBRD2, NIPBL, NIPBL-DT, NUP155, DAB2, ENSG00000289699, RPL37, RIMOC1, ENSG00000177738, ANXA2R, ANXA2R-AS1, TMEM267, AC114956.3, C5orf34, AC114956.1, MRPS30,
MRPS30-DT, SLC38A9, DEPDC1B, ENSG00000287434, SMIM15, ENSG00000251279, ENSG00000288936, ZSWIM6, KIF2A, ENSG00000288643, SREK1IP1, CWC27, TRIM23, TRAPPC13, SHLD3, ERBIN, SREK1, AC025442.1, PIK3R1, AC010273.2, CCNB1, CENPH, ENSG00000280187, MAP1B, ENSG00000285804,
MRPS27, PTCD2, BTF3, ENSG00000272525, ANKRA2, UTP15, NSA2, GFM2, ANKRD31, POC5, AGGF1, ENSG00000285000, SCAMP1, SCAMP1-AS1, HOMER1, TENT2, MTX3, SERINC5, ENSG00000288741, ZFYVE16, ENSG00000289317, MSH3, DHFR, ZCCHC9, CKMT2-AS1,
AC026726.1, RPS23, XRCC4, TMEM167A, COX7C, RASA1, CCNH, ENSG00000285190, TMEM161B, TMEM161B-DT, LUCAT1, ARRDC3-AS1, ARB2A, ARB2A-DT, SLF1, KIAA0825, AC025766.1, RFESD, CAST, RIOK2, AC008883.3, FAM174A, FAM174A-DT, GIN1, PPIP5K2,
FBXL17, ENSG00000286503, PJA2, SLC25A46, WDR36, AC008572.1, SRP19, DCP2, PGGT1B, AC008494.3, TMED7, TMED7-TICAM2, ATG12, AP3S1, COMMD10, ENSG00000271918, SRFBP1, CSNK1G3, ENSG00000288766, PHAX, LMNB1, LMNB1-DT, C5orf63, ENSG00000279446, SLC12A2,
SLC12A2-DT, LYRM7, RAPGEF6, RAD50, GDF9, UQCRQ, AFF4, AFF4-DT, CDKL3, JADE2, SAR1B, SEC24A, DDX46, HNRNPA0, FAM13B, ENSG00000246323, ENSG00000289267, ETF1, ENSG00000289155, HSPA9, PAIP2, CYSTM1, ANKHD1, ANKHD1-DT, ANKHD1-EIF4EBP3,
SRA1, IK, NDUFA2, MIR3655, WDR55, HARS2, HARS1, ENSG00000288892, TAF7, ENSG00000288095, DIAPH1, ENSG00000228737, DELE1, RNF14, LINC01844, NR3C1, YIPF5, KCTD16, LARS1, RBM27, RBM27-POU4F3, FBXO38, ENSG00000247199, GRPEL2, ENSG00000285736,
CSNK1A1, SLC26A2, HMGXB3, TIGD6, TCOF1, RPS14, RBM22, DCTN4, ZNF300, TNIP1, ENSG00000289970, MFAP3, FAM114A2, SAP30L, SAP30L-AS1, HAVCR2, MED7, THG1L, CLINT1, UBLCP1, ENSG00000288764, TTC1, SLU7, MAT2B, RARS1,
PANK3, LINC01366, NPM1, FBXW11, ENSG00000288799, ERGIC1, RPL26L1, RPL26L1-AS1, CREBRF, CPEB4, NOP16, HIGD2A, FAF2, RAB24, PRELID1, LMAN2, GRK6, DDX41, RMND5B, NHP2, ENSG00000289726, CANX, MAML1, MGAT1, ENSG00000280161,
ZFP62, AC008443.9, TRIM41, RACK1, SNORD95, EXOC2, ENSG00000271727, RIPK1, ENSG00000272277, FAM50B, PRP4K, AL138831.1, SSR1, RIOK1, CAGE1, TXNDC5, SLC35B3, ENSG00000285219, PAK1IP1, C6orf52, TMEM14B, TMEM14B-DT, ENSG00000272162, HIVEP1, ENSG00000145979,
ENSG00000289257, NOL7, ENSG00000261071, FAM8A1, ENSG00000286885, NUP153, ENSG00000272269, E2F3, C6orf62, ENSG00000288851, LINC02828, H4C3, H4C8, ENSG00000289447, HMGN4, ABT1, ZNF322, LINC00240, ENSG00000287966, H2BC11, H2BC12, ZNF184, AL021918.5, LINC01012, ZNF165,
AL121944.1, AL358933.1, ZSCAN16-AS1, ZKSCAN8, ENSG00000226314, ENSG00000176933, ZSCAN9, ZKSCAN4, ZSCAN31, ENSG00000289467, ENSG00000290051, ZKSCAN3, BAK1, HMGA1, RPS10, RPS10-NUDT3, SNRPC, ANKS1A, PPIL1, C6orf89, OARD1, NFYA, TOMM6, BYSL, MED20,
ENSG00000288721, CCND3, TAF8, MRPS10, RPL7L1, CNPY3, ENSG00000287825, PEX6, KLHDC3, MEA1, RRP36, CUL7, ZNF318, ENSG00000287055, YIPF3, POLR1C, MAD2L1BP, MRPS18A, HSP90AB1, CENPQ, MMUT, EFHC1, FBXO9, LOC128031835, PRIM2,
LINC00680, LOC101927293, ENSG00000283352, SMAP1, COX7A2, CDC50A, TMEM30A-DT, TTK, PGM3, RWDD2A, CYB5R4, SNX14, ORC3, RARS2, RNGTT, ENSG00000280277, ENSG00000289931, LYRM2, MDN1, MAP3K7, ENSG00000233797, UFL1, NDUFAF4, COQ3, PNISR,
ENSG00000228506, TSTD3P, CCNC, ATG5, MTRES1, SNX3, ENSG00000286562, AFG1L, CD164, AL359711.2, MICAL1, FIG4, AK9, WASF1, CDC40, AMD1, GTF3C6, RPF2, SLC60A2, SLC60A2-DT, DSE, TSPYL4, ZUP1, NUS1, ENSG00000289372,
SERINC1, PKIB, ENSG00000279114, SMPDL3A, HDDC2, TRMT11, ECHDC1, EPB41L2, TBPL1, LOC128092253, MTFR2, BCLAF1, LOC124901408, PEX7, IFNGR1, HEBP2, ENSG00000215878, CCDC28A, CCDC28A-AS1, REPS1, VTA1, NMBR, PEX3, ADAT2, RNA5SP221,
FUCA2, LTV1, SF3B5, STXBP5-AS1, PPIL4, KATNA1, DCPH1, RMND1, MTRF1L, SCAF8, TFB1M, ARID1B, TMEM181, EZR, RSPH3, TAGAP-AS1, ACAT2, SOD2-OT1, SOD2, TCP1, MRPL18, IGF2R, AGPAT4, PACRG, PRKN,
SFT2D1, LOC100289495, WDR27, C6orf120, ENSG00000285733, PSMB1, TBP, PDCD2, DNAAF5, PRKAR1B, ZFAND2A, ZFAND2A-DT, INTS1, PSMG3, PSMG3-AS1, NUDT1, MRM2, ENSG00000286192, GNA12, AP5Z1, RNF216P1, RBAK, RBAK-RBAKDN, FBXL18, ACTB,
RNF216, ENSG00000235944, ENSG00000291099, CCZ1, AIMP2, PMS2, EIF2AK1, AC004895.1, USP42, RAC1, ZDHHC4, ZNF316, ZNF12, ENSG00000290835, CCZ1B, RPA3, UMAD1, ENSG00000283549, PHF14, ARL4A, ETV1, SP4, ENSG00000290069, MALSU1, CCDC126,
SPMIP4, HNRNPA2B1, CBX3, TAX1BP1, TAX1BP1-AS1, FKBP14, MINDY4, LSM5, AVL9, KBTBD2, BBS9, RP9, HERPUD2, HERPUD2-AS1, SEPTIN7, SEPTIN7-DT, VPS41, YAE1-DT, YAE1, RALA, AC004837.4, ENSG00000188185, CDK13, ENSG00000259826, MPLKIP,
SUGCT, COA1, POLR2J4, ENSG00000273432, ENSG00000290872, DBNL, ENSG00000288746, POLM, YKT6, NUDCD3, DDX56, PURB, AC004854.2, CCM2, FASTKD4, HUS1, SEC61G, SEC61G-DT, CHCHD2, ZNF138, ERV3-1, LINC00174, LINC03011, RABGEF1P1, LOC100996437,
ENSG00000289015, RABGEF1, AC027644.3, TMEM248, SBDS, TYW1, POM121, NSUN5, BCL7B, ENSG00000225969, ABHD11, RFC2, RCC1L, ENSG00000242073, POM121C, PMS2P3, RHBDD2, TMEM120A, STYXL1, MDH2, PTPN12, PHTF2, TMEM60, DMTF1, DMTF1-AS1,
DBF4, SLC25A40, ENSG00000280440, ENSG00000105793, MTERF1, LOC112267986, ANKIB1, KRIT1, ENSG00000285953, ENSG00000289027, TMBIM7P, GATAD1, PEX1, RBM48, SLC25A13, SEM1, SDHAF3, ASNS, CCZ1P1, ENSG00000284707, ARPC1A, ENSG00000284292, LOC105375421, ARPC1B, PDAP1,
BUD31, ZNF394, ZKSCAN5, ZBED8L, ZNF655, ENSG00000272647, ZSCAN25, TRIM4, ZKSCAN1, ZSCAN21, ZNF3, MCM7, AP4M1, LAMTOR4, ENSG00000288976, TRAPPC14, PPP1R35, PPP1R35-AS1, TSC22D4, MOSPD3, UFSP1, MUC12-AS1, TRIM56, PLOD3, ZNHIT1,
FIS1, IFT22, PRKRIP1, ALKBH4, LRWD1, MIR5090, POLR2J, FBXL13, ARMC10, PMPCB, PSMC2, ENSG00000235354, ORC5, ENSG00000228393, RINT1, CBLL1, CBLL1-AS1, PNPLA8, DNAJB9, THAP5, DOCK4, ZNF277, SAMTOR, TES, ENSG00000279086,
LSM8, WASL, WASL-DT, POT1, ENSG00000224897, ZNF800, GCC1, SND1, ENSG00000240790, RBM28, RNU7-27P, METTL2B, CALU, TNPO3, TPI1P2, ZC3HC1, TMEM209, SSMEM1, CEP41, COPG2, AC234644.2, LINC-PINT, MKLN1, MKLN1-AS, EXOC4,
SLC35B4, BPGM, CYREN, AC083862.3, STMP1, MTPN, TRIM24, IFT56, UBN2, LUC7L2, SLC37A3, MKRN1, MRPS33, AGK, AGK-DT, GSTK1, ZYX, FAM131B-AS2, TPK1, PDIA4, ZNF398, ZNF425, RN7SL521P, CDK5, SLC4A2,
TMUB1, CHPF2, NUB1, RHEB, LINC01003, XRCC2, NOM1, DNAJB6, NCAPG2, ZNF596, ENSG00000223508, AC004908.2, FBXO25, MCPH1, MCPH1-DT, ERI1, TNKS, MSRA, ENSG00000260093, AC034111.2, MTMR9, AF131216.4, PCM1, ASAH1, ENSG00000245281,
POLR3D, MIR320A, CCAR2, BIN3, TNFRSF10B, TNFRSF10B-AS1, CHILL1, CHMP7, MIR6876, TRIM35, PTK2B, CCDC25, RNU6-1276P, ELP3, EXTL3, EXTL3-AS1, LEPROTL1, ENSG00000289334, UBXN8, PPP2CB, POFUT3, MAK16, TTI2, SNORD13, ERLIN2,
LOC102723701, PLPBP, BRF2, EIF4EBP1, BAG4, LSM1, NSD3, AC087623.2, LETM2, GOLGA7, GPAT4, ENSG00000253133, IKBKB, IKBKB-DT, SLC20A2, SMIM19, THAP1, ENSG00000286837, FNTA, SPIDR, MCM4, PRKDC, UBE2V2, RB1CC1, ENSG00000288818,
ATP6V1H, TCEA1, TGS1, TMEM68, RPS20, SNORD54, ENSG00000253603, BPNT2, UBXN2B, YTHDF3, ENSG00000270673, RRS1, RRS1-DT, MYBL1, VCPIP1, C8orf44-SGK3, ENSG00000245910, CSPP1, COPS5, TERF1, ELOC, GDAP1, AC103952.1, PEX2, ENSG00000288756,
IMPA1, E2F5, ENSG00000260493, RBIS, RMDN1, RIPK2, PARAIL, NBN, DECR1, TMEM67, PDP1, MIR378D2HG, MIR378D2, VIRMA, VIRMA-DT, DPY19L4, RPL30, ENSG00000288752, POP1, RIDA, POLR2K, YWHAZ, SLEAR, RRM2B, ENSG00000246263,
KLF10, ENSG00000289653, AZIN1, ENSG00000253320, SLC25A32, DCAF13, ENSG00000251003, EBAG9, EBAG9UORF, EIF3H, UTP23, RAD21, RAD21-AS1, MIR3610, MED30, EXT1, TAF2, AP005717.2, DSCC1, DERL1, C8orf76, ZHX1, ATAD2, NTAQ1, FAM91A1,
TYW2, RNF139, RNF139-DT, NDUFB9, TATDN1, NSMCE2, WASHC5, CYRIB, ENSG00000253720, PHF20L1, ST3GAL1, ENSG00000289050, ENSG00000261220, AC083843.2, ENSG00000289405, CHRAC1, SLC45A4, TSNARE1, AC134682.1, JRK, THEM6, LNCOC1, ZFP41, ENSG00000264668, GLI4,
MINCR, ZNF696, ENSG00000272172, TOP1MT, PUF60, ENSG00000287222, EXOSC4, AC109322.1, ENSG00000290230, GPAA1, SHARPIN, MAF1, HGH1, FBXL6, SLC52A2, ADCK5, PPP1R16A, SLC33A2, C8orf82, ZNF34, RPL8, MIR6850, ZNF517, ZNF7, COMMD5,
ZNF250, ZNF16, ZNF252P-AS1, ZNF252P, C8orf33, PUM3, ENSG00000289552, RFX3, ENSG00000232104, ENSG00000288963, PLPP6, CDC37L1, CDC37L1-DT, AK3, AL353151.2, PLGRKT, DMAC1, NFIB, ZDHHC21, SAXO1, RRAGA, HAUS6, RPS6, ACER2, AL391834.3,
CAAP1, IFT74, PLAA, TZMP1, TOPORS, ENSG00000288684, NDUFB6, APTX, DNAJA1, SMU1, CHMP5, BAG1, NFX1, NOL6, DNAI1, FAM219A, DCTN3, IL11RA, LOC730098, AL162231.2, ENSG00000261215, PIGO, PIGO-AS1, STOML2, ENSG00000288586,
ARHGEF39, CREB3, TLN1, MIR6853, GBA2, RGP1, AL133410.2, SPAG8, CLTA, MELK, AL512604.3, EBLN3P, ZCCHC7, LOC105376034, ZBTB5, TOMM5, ENSG00000256966, TRMT10B, EXOSC3, DCAF10, FRG1HP, RNA5SP283, LINC01410, AL512625.3, PTAR1,
ABHD17B, C9orf85, C9orf40, ENSG00000203321, IDNK, KIF27, QNG1, NAA35, ISCA1, TUT7, CKS2, SECISBP2, SPTLC1, IPPK, LOC101927993, CARD19, FAM120AOS, ENSG00000289031, MIRLET7A1HG, ZNF169, LINC02603, AOPEP, AL157936.1, ENSG00000158169, ERCC6L2-AS1,
ERCC6L2, SLC35D2, CDC14B, AL590705.1, ENSG00000254483, SUGT1P4-STRA6LP, TSTD2, NCBP1, TRMO, AL499604.1, AL359710.1, ERP44, INVS, TEX10, ZNF189, MRPL50, PGAP4, RNF20, SLC44A1, ELP1, ABITRAM, TMEM245, TXN, DNAJC25, DNAJC25-GNG10,
LRRC37A5P, KIAA1958, ENSG00000230185, INIP, SNX30, SNX30-DT, ZFP37, FKBP15, SLC31A1, PRPF4, CDC26, WDR31, ALAD, POLE3, C9orf43, ENSG00000227482, WHRN, TMEM268, CDK5RAP2, FBXW2, B3GALT9, PHF19, CNTRL, RAB14, RBM18,
MRRF, ZBTB6, ZBTB26, RABGAP1, ENSG00000286718, PSMB7, RPL35, ARPC5L, ENSG00000289285, GOLGA1, PPP6C, RABEPK, HSPA5, HSPA5-DT, GAPVD1, MAPKAP1, ZBTB43, ZBTB34, ZNF79, LRSAM1, RPL12, TTC16, PTRH1, CDK9, MIR3960,
MIR2861, FPGS, DPM2, SLC25A25, NAIF1, PTGES2, PTGES2-DT, BBLN, CIZ1, TRUB2, COQ4, URM1, ODF2, GLE1, ZER1, SPOUT1, LRRC8A, KYAT1, PTPA, AL161785.2, ENSG00000204055, NTMT1, ASB6, TOR1B, TOR1A,
C9orf78, USP20, ENSG00000224988, GPR107, ENSG00000289226, FUBP3, NUP214, FAM78A, ENSG00000289000, UCK1, TTF1, GTF3C4, DDX31, TSC1, GFI1B, MIR548AW, SURF6, SURF1, SURF2, REXO4, VAV2, RNU6ATAC, PPP1R26, UBAC1, DNLZ,
SNAPC4, PMPCA, ENTR1, SEC16A, C9orf163, EDF1, TPRN, TMEM203, NDOR1, NELFB, EXD3, NOXA1, DPH7, PNPLA4, ENSG00000285679, HCCS, HCCS-DT, MSL3, ENSG00000282840, TCEANC, OFD1, TRAPPC2, GEMIN8, MOSPD2, FANCB,
ZRSR2, AP1S2, SYAP1, PPEF1, PHKA2, ENSG00000286724, BCLAF3, RPS6KA3, MBTPS2, SMS, CYTH1P1, SAT1, SAT1-DT, LOC127933115, CXorf58, APOO, KLHL15, EIF2S3, POLA1, ENSG00000228933, TAB3, RPGR, ATP6AP2, MED14, ENSG00000234636,
USP9X, DDX3X, KDM6A, KRABD4, ZNF674-AS1, ZNF674, ENSG00000288759, USP11, ZNF41, ENSG00000196741, UXT, UXT-AS1, ZNF81, ZNF182, SPACA5, RBM3, AC115618.1, SUV39H1, AC231533.1, PQBP1, TIMM17B, SLC35A2, OTUD5, RNU6-722P, ENSG00000288908,
TFE3, WDR45, ENSG00000288053, CCDC22, ENSG00000230216, MAGED1, FAM156A, HSD17B10, FAM120C, GNL3L, MAGED2, APEX2, VCF2, MAGEH1, MIR4536-2, MIR4536-1, SPIN3, SPIN2B, AL022157.1, SPIN4, LINC01278, LAS1L, OPHN1, PJA1, IGBP1,
KIF4A, PDZD11, LOC105373244, NONO, TAF1, OGT, PIN4, RPS4X, HDAC8, ENSG00000285547, RLIM, UPRT, PGK1, ATP7A, ENSG00000248503, BRWD3, LOC124905202, CHM, CSTF2, TIMM8A, BTK, RPL36A, RPL36A-HNRNPH2, GLA, HNRNPH2,
LL0XNC01-250H12.3, MORF4L2, ENSG00000231154, SLC25A53, FAM199X, PSMD10, ATG4A, NXT2, ALG13, WDR44, SLC25A5, SLC25A5-AS1, STEEP1, RPL39, LOC107985694, UPF3B, RNF113A, NDUFA1, ENSG00000282933, NKAP, CUL4B, MCTS1, THOC2, MEMO1P4, XIAP,
UTP14A, BCORL1, SLC25A14, RBMX2, FIRRE, RAP2C, RAP2C-AS1, MOSPD1, RTL8C, MMGT1, SLC9A6, EOLA2, EOLA2-DT, MTMR1, VMA21, AF274853.1, BCAP31, IDH3G, SSR4, NAA10, HCFC1, IRAK1, MIR718, RPL10, AC245140.2,
DNASE1L1, TAFAZZIN, FAM3A, IKBKG, G6PD, DKC1, FUNDC2, SPRY3, TMLHE, PLEKHN1, ACAP3, PUSL1, ATAD3B, SKI, LOC124903824, PEX10, ENSG00000289610, CEP104, DFFB, C1orf174, RNF207, ENSG00000226944, AL031848.2, PLEKHG5, CAMTA1,
RERE, H6PD, PIK3CD-AS2, SRM, PRDM2, CROCCP2, RNU1-2, BX284668.6, ENSG00000290122, ACTL8, SH2D5, AL663074.1, EIF4G3, E2F2, ELOA-AS1, PITHD1, HMGCL, TMEM50A, SELENON, PAQR7, SLC9A1, WASF2, XKR8, AL512288.1, PHACTR4,
TRNAU1AP, AL354919.2, HDAC1, AL109945.1, C1orf216, CDCA8, P3H1, CDC20, CDC20-DT, KLHL27, CMPK1, SPATA6, TCEANC2, USP24, ENSG00000288804, SLC35D1, LRRIQ3, FPGT, FPGT-TNNI3K, CRYZ, TYW3, C1orf52, SH3GLB1, CLCA4-AS1, KYAT3,
RBMXL1, ZNF326, ENSG00000228175, ZNF644, EXTL2, PRMT6, SORT1, GSTM4, CEPT1, DRAM2, TRIM33, VANGL1, RNVU1-23, RNVU1-2A, RNVU1-14, AC245014.3, BOLA1, H2AC21, MINDY1, PRUNE1, MRPL9, OAZ3, CHTOP, ENSG00000271853, AL162258.2,
INTS3, CREB3L4, ATP8B2, UBE2Q1, PMVK, AL451085.1, FLAD1, ADAM15, SCAMP3, FDPS, ASH1L, MSTO1, DAP3, YY1AP1, RXFP4, ARHGEF2, ARHGEF2-AS2, LMNA, IFI16, TAGLN2, DEDD, MPC2, DCAF6, VAMP4, COP1,
ENSG00000236021, NPL, RGL1, ARPC5, RO60, UCHL5, CSRP1, CSRP1-AS1, RABIF, SNRPE, MAPKAPK2, RCOR3, PROX1-AS1, PROX1, CENPF, NVL, DNAH14, PYCR2, ENSG00000255835, LINC01703, PARP1, COQ8A, GALNT2, COG2, EGLN1,
ENSG00000289057, LINC01132, ENSG00000289377, ENSG00000258082, OPN3, CHML, AL133390.1, ZNF672, ZNF692, ZNF692-DT, PFKP, USP6NL, USP6NL-AS1, RPP38, RPP38-DT, PTER, ARHGAP21, WAC, ENSG00000254635, KIF5B, CCDC7, ENSG00000286409, LOC441666, ZNF487, ZNF239,
ZNF22-AS1, ZNF22, NRBF2, LOC124902439, SIRT1, SLC25A16, VPS26A, HK1, SGPL1, ENSG00000289738, PPP3CB, PPP3CB-AS1, CCSER2, MARCHF5, PAWRP1, SORBS1, ZNF518A, AC021037.1, ARHGAP19, ARHGAP19-SLIT1, ZFYVE27, PYROXD2, BLOC1S2, LZTS2, NFKB2,
BORCS7, ENSG00000270316, AL358790.1, TAF5, GSTO1, ITPRIP, CFAP58, CFAP58-DT, DUSP5, RAB11FIP2, CASC2, INPP5F, WDR11, WDR11-DT, NSMCE4A, CTBP2, GLRX3, IFITM3, SIGIRR, RNH1, HRAS, PHRF1, DEAF1, TMEM80, TOLLIP,
TOLLIP-DT, CARS1, AC108448.3, ZNF214, NLRP14, DENND2B, LDHA, PRMT3, QSER1, TCP11L1, CAPRIN1, LOC101929918, ACCS, ENSG00000254427, DDB2, CNOT12, LINC02739, ROM1, EML3, LBHD1, UQCC3, SPINDOC, MARK2, ESRRA, TM7SF2
